GO term: regulation of attachment of spindle microtubules to kinetochore
Species: Mus musculus
Database: Gene Ontology annotations
Description: Any process that modulates the frequency, rate or extent of the attachment of spindle microtubules to the kinetochore.
Identifier: GO:0051988
Synonyms: regulation of kinetochore-microtubule attachment
Parent terms: is a regulation of cell cycle process
Regulates: regulates attachment of spindle microtubules to kinetochore
Child terms with annotated genes: negative regulation of attachment of spindle microtubules to kinetochore (1); positive regulation of attachment of spindle microtubules to kinetochore (12); regulation of attachment of mitotic spindle microtubules to kinetochore (10)
Aspect: biological process
Evidence codes: IBA biological aspect of ancestor; IEA electronic annotation; IMP mutant phenotype; ISO sequence orthology; ISS sequence or structural similarity

Genes annotated directly (3):
- Apc (APC, WNT signaling pathway regulator): acts upstream of or within, IMP PMID:17227893; ISO
- Knstrn (kinetochore-localized astrin/SPAG5 binding): involved in, IEA; ISS; IBA; ISO
- Spag5 (sperm associated antigen 5): involved in, IEA; ISS; ISO

Genes annotated directly: involved in, ISS; IEA; ISO (4):
- Cdc42 (cell division cycle 42)
- Ect2 (epithelial cell transforming 2)
- Racgap1 (Rac GTPase-activating protein 1)
- Nek2 (NIMA (never in mitosis gene a)-related expressed kinase 2)

Further genes annotated to more specific terms (14):
- Kat5 (K(lysine) acetyltransferase 5)
- Kat2b (K(lysine) acetyltransferase 2B)
- Birc5 (baculoviral IAP repeat-containing 5)
- Cdk1 (cyclin dependent kinase 1)
- Becn1 (beclin 1, autophagy related)
- Sirt2 (sirtuin 2)
- Aurkb (aurora kinase B)
- Hnrnpu (heterogeneous nuclear ribonucleoprotein U)
- Ccnb1 (cyclin B1)
- Cdca8 (cell division cycle associated 8)
- Rcc2 (regulator of chromosome condensation 2)
- Sirt1 (sirtuin 1)
- Cenpe (centromere protein E)
- Incenp (inner centromere protein)
